Organism: Saccharomyces cerevisiae S288C
Source: Saccharomyces Genome Database phenotype annotations

Genes whose perturbation gives this phenotype (1):
- RNR4 (ribonucleotide-diphosphate reductase subunit RNR4): unspecified, homozygous diploid PMID:2693950

Phenotype: chromosome/plasmid maintenance: abnormal (2-dimethylaminoethyl chloride hydrochloride)
Parent terms: is a chromosome/plasmid maintenance: abnormal
